SYVN1 (Homo sapiens): relations recorded in curated interaction databases

SYVN1 interacts with ABHD14A (BioGRID) [PMID 33961781]; ACBD3 (BioGRID) [PMID 31056421]; ACLY (BioGRID) [PMID 32888949]; ACSL3 (BioGRID) [PMID 31056421]; ALDH3A2 (BioGRID) [PMID 31056421]; ALG5 (BioGRID) [PMID 31056421]; AMFR (BioGRID) [PMID 19828134, 21832065, 26424800, 35961308]; ANKLE2 (BioGRID) [PMID 31056421]; AP3B1 (BioGRID) [PMID 32614325]; APOB (IntAct/BioGRID) [PMID 19164805]; APP (BioGRID) [PMID 20237263]; ARHGAP1 (BioGRID) [PMID 31056421]; ARL6IP5 (BioGRID) [PMID 31056421]; ASGR1 (BioGRID) [PMID 23233672]; ASGR2 (BioGRID) [PMID 21062743]; ASPH (BioGRID) [PMID 32614325]; ATF6 (BioGRID) [PMID 20160352]; ATG9A (BioGRID) [PMID 33961781]; ATL1 (BioGRID) [PMID 32916628]; ATL2 (BioGRID) [PMID 32916628]; ATL3 (BioGRID) [PMID 32916628]; ATN1 (IntAct/BioGRID/HPRD) [PMID 16713569]; ATP1B4 (BioGRID) [PMID 33961781]; ATP5F1A (BioGRID) [PMID 32888949]; ATP6AP1 (BioGRID) [PMID 21987572, 31056421].
SYVN1 interacts with ATP6AP2 (BioGRID) [PMID 31056421]; ATXN3 (BioGRID) [PMID 24068323]; AUP1 (IntAct/BioGRID) [PMID 21857022, 22119785, 28827405, 31056421]; B4GALT3 (BioGRID) [PMID 33961781]; BAG6 (BioGRID) [PMID 26424800]; BCAP31 (BioGRID) [PMID 31056421]; BMAL1 (BioGRID) [PMID 32765757]; BRAP (BioGRID) [PMID 35488871]; BSG (BioGRID) [PMID 23097496]; C1orf54 (BioGRID) [PMID 33961781]; CAMLG (BioGRID) [PMID 31056421]; CCDC47 (BioGRID) [PMID 31056421]; CD3D (BioGRID) [PMID 14593114, 33961781]; CDCA3 (BioGRID) [PMID 31056421]; CDK5RAP3 (BioGRID) [PMID 31056421]; CDKAL1 (BioGRID) [PMID 31056421]; CEP63 (IntAct) [PMID 35709258]; CERS2 (BioGRID) [PMID 31056421]; CHRNA1 (BioGRID) [PMID 33961781]; CHRNA10 (BioGRID) [PMID 33961781]; CHRND (BioGRID) [PMID 33961781]; CKAP4 (BioGRID) [PMID 31056421]; CLCC1 (BioGRID) [PMID 31056421]; CLEC2B (BioGRID) [PMID 33961781]; CLEC2D (BioGRID) [PMID 33961781].
SYVN1 interacts with CLEC4E (BioGRID) [PMID 33961781]; CLMN (BioGRID) [PMID 31056421]; CLN6 (BioGRID) [PMID 32614325]; CLPTM1 (BioGRID) [PMID 32614325]; CLU (BioGRID) [PMID 17451556]; CNIH4 (BioGRID) [PMID 31056421]; COMTD1 (BioGRID) [PMID 33961781]; CPT2 (BioGRID) [PMID 33207079]; CREB3 (BioGRID) [PMID 33961781]; CTBP1 (BioGRID) [PMID 36688959]; CYB5A (BioGRID) [PMID 32614325]; DARS2 (BioGRID) [PMID 31056421]; DCAF4 (BioGRID) [PMID 30945288]; DDOST (BioGRID) [PMID 31056421]; DDRGK1 (BioGRID) [PMID 31056421]; DEFB116 (BioGRID) [PMID 33961781]; DERL1 (BioGRID) [PMID 16186510, 16289116, 19864457, 23867461, 24807418, 26471130 and 1 more]; DERL2 (BioGRID) [PMID 16186509, 19864457, 23867461, 24366871, 26424800, 36045259]; DHCR7 (BioGRID) [PMID 32614325]; DHRS7 (BioGRID) [PMID 31056421]; DNAAF3 (BioGRID) [PMID 32738194]; DNM1L (BioGRID) [PMID 36193086]; EDEM1 (BioGRID) [PMID 32423001]; EGFL6 (IntAct/BioGRID) [PMID 28514442, 33961781]; EIF2S1 (BioGRID) [PMID 29233968].
SYVN1 interacts with EMC2 (BioGRID) [PMID 31056421]; EMC8 (BioGRID) [PMID 31056421]; EMD (BioGRID) [PMID 31056421]; ERLEC1 (IntAct/BioGRID) [PMID 18264092, 22119785, 32614325]; ERLIN1 (IntAct/BioGRID) [PMID 21343306, 22119785]; ERLIN2 (IntAct/BioGRID) [PMID 17502376, 21343306, 22119785]; ERN1 (IntAct/DIP/BioGRID/HPRD) [PMID 18369366, 19135427, 26254280, 26551274]; ESYT1 (BioGRID) [PMID 31056421]; ESYT2 (BioGRID) [PMID 31056421]; FAF2 (BioGRID) [PMID 26424800]; FAM8A1 (IntAct/BioGRID) [PMID 22119785, 28514442, 28827405, 31056421, 32614325, 32738194 and 1 more]; FDFT1 (IntAct/BioGRID) [PMID 22119785, 31056421]; FUT8 (BioGRID) [PMID 33961781]; GABRA1 (BioGRID) [PMID 26945068]; GATAD2A (BioGRID) [PMID 35271311]; GCNT2 (BioGRID) [PMID 33961781]; GLRA2 (BioGRID) [PMID 26186194]; GNB1 (BioGRID) [PMID 31056421]; GPAT4 (BioGRID) [PMID 31056421]; GPR37 (BioGRID) [PMID 15572843, 17059562, 18344614]; GSDMD (BioGRID) [PMID 35115505]; HACD2 (BioGRID) [PMID 31056421]; HAPLN4 (BioGRID) [PMID 32738194]; HERC5 (BioGRID) [PMID 35671810]; HERPUD1 (IntAct/BioGRID/HPRD) [PMID 16289116, 18656546, 21149444, 23867461, 26424800, 26471130 and 4 more].
SYVN1 interacts with HERPUD2 (BioGRID) [PMID 32614325]; HEY1 (BioGRID) [PMID 24366871]; HEY2 (BioGRID) [PMID 24366871]; HFE (BioGRID) [PMID 21245296]; HLA-A (BioGRID) [PMID 21245296]; HLA-DRA (BioGRID) [PMID 33961781]; HMGCR (IntAct/BioGRID) [PMID 22119785]; HMOX1 (IntAct/BioGRID) [PMID 22119785]; HMOX2 (BioGRID) [PMID 32614325]; HSD17B12 (BioGRID) [PMID 31056421]; HSP90AA1 (BioGRID) [PMID 34196494]; HSP90AB1 (BioGRID) [PMID 34196494]; HSP90B1 (BioGRID) [PMID 32888949, 34196494]; HSPA12A (BioGRID) [PMID 32754264]; HSPA4 (BioGRID) [PMID 35271311]; HSPA5 (BioGRID) [PMID 21903092, 32888949, 35271311]; HSPA8 (BioGRID) [PMID 32888949]; HTR3A (IntAct/BioGRID) [PMID 28514442, 33961781]; HTT (BioGRID) [PMID 17141218]; IGF1R (BioGRID) [PMID 26536657]; IGHM (BioGRID) [PMID 18314878]; IL22RA2 (BioGRID) [PMID 33961781]; IPO5 (BioGRID) [PMID 32738194]; IPO7 (BioGRID) [PMID 32738194]; IPO9 (BioGRID) [PMID 32738194].
SYVN1 interacts with ITGAV (BioGRID) [PMID 34709754]; ITGB1 (BioGRID) [PMID 31056421]; JAK1 (BioGRID) [PMID 32456827]; JPH1 (BioGRID) [PMID 31056421]; KCNE4 (BioGRID) [PMID 33961781]; KEAP1 (BioGRID) [PMID 36163178]; KPNB1 (BioGRID) [PMID 32738194]; KRT8 (BioGRID) [PMID 36045259]; LDLRAD1 (BioGRID) [PMID 33961781]; LMF2 (BioGRID) [PMID 31056421]; LPCAT3 (BioGRID) [PMID 31056421]; LSG1 (BioGRID) [PMID 31056421]; LY6G6D (BioGRID) [PMID 33961781]; LY86 (BioGRID) [PMID 33961781]; MBTPS2 (BioGRID) [PMID 26186194]; MPDU1 (BioGRID) [PMID 31056421]; MSH3 (BioGRID) [PMID 35334159]; MT-ND1 (BioGRID) [PMID 31056421]; MT-ND4 (BioGRID) [PMID 31056421]; MTCH2 (BioGRID) [PMID 31056421]; MTREX (BioGRID) [PMID 33859984]; MYH9 (IntAct/BioGRID) [PMID 22119785]; NAAA (IntAct/BioGRID) [PMID 26186194, 28514442, 33961781]; NDC1 (BioGRID) [PMID 31056421]; NDUFS2 (BioGRID) [PMID 32614325].
SYVN1 interacts with NDUFS3 (BioGRID) [PMID 31056421]; NFE2L2 (BioGRID) [PMID 33654072]; NPC1 (BioGRID) [PMID 33144569]; NSDHL (BioGRID) [PMID 31056421]; NUP155 (BioGRID) [PMID 31056421]; OLR1 (BioGRID) [PMID 32308114]; ORMDL3 (BioGRID) [PMID 31477895]; OS9 (IntAct/BioGRID) [PMID 18264092, 19084021, 21454652, 22119785, 23097496, 26424800 and 3 more]; OSBPL8 (BioGRID) [PMID 31056421]; P2RY2 (BioGRID) [PMID 33961781]; P4HA1 (BioGRID) [PMID 32614325]; PACSIN2 (BioGRID) [PMID 32888949]; PDCL (BioGRID) [PMID 31056421]; PDIA2 (BioGRID) [PMID 19864457]; PDIA3 (BioGRID) [PMID 31056421]; PDZD8 (BioGRID) [PMID 31056421]; PECAM1 (BioGRID) [PMID 32308114]; PFKP (BioGRID) [PMID 33588886]; PLPPR2 (BioGRID) [PMID 33961781]; PLTP (BioGRID) [PMID 33961781]; PMP22 (BioGRID) [PMID 25385046]; POR (IntAct/BioGRID) [PMID 22119785]; PPARGC1B (BioGRID) [PMID 25698262]; PREB (BioGRID) [PMID 31056421]; PRKN (BioGRID) [PMID 35509820].
SYVN1 interacts with PSMA1 (IntAct/BioGRID) [PMID 22119785]; PSMA2 (IntAct/BioGRID) [PMID 22119785]; PSMA3 (IntAct/BioGRID) [PMID 22119785]; PSMA5 (IntAct/BioGRID) [PMID 22119785]; PSMA6 (IntAct/BioGRID) [PMID 22119785]; PSMA7 (IntAct/BioGRID) [PMID 22119785]; PSMB1 (IntAct/BioGRID) [PMID 22119785]; PSMB2 (IntAct/BioGRID) [PMID 22119785]; PSMB3 (IntAct/BioGRID) [PMID 22119785]; PSMB4 (IntAct/BioGRID) [PMID 22119785]; PSMB5 (IntAct) [PMID 22119785]; PSMB6 (IntAct/BioGRID) [PMID 22119785]; PSMB7 (IntAct/BioGRID) [PMID 22119785]; PSMD1 (IntAct/BioGRID) [PMID 22119785]; PSMD2 (BioGRID) [PMID 21149444]; PSMD7 (IntAct/BioGRID) [PMID 22119785]; PTPN1 (BioGRID) [PMID 31056421]; RAB3GAP2 (BioGRID) [PMID 31056421]; RABEP2 (BioGRID) [PMID 33961781]; RABL3 (BioGRID) [PMID 31056421]; RACK1 (BioGRID) [PMID 32888949]; RAP1A (BioGRID) [PMID 31056421]; RER1 (BioGRID) [PMID 23129766, 31056421]; RINT1 (BioGRID) [PMID 31056421]; RNF4 (BioGRID) [PMID 29180619].
SYVN1 interacts with RNF5 (BioGRID) [PMID 34272738]; RPL4 (BioGRID) [PMID 32888949]; RPN1 (BioGRID) [PMID 34079125]; RPS27A (DIP) [PMID 26551274]; RPS29 (BioGRID) [PMID 31056421]; RTN1 (BioGRID) [PMID 31056421]; RTN3 (BioGRID) [PMID 31056421]; RTN4 (BioGRID) [PMID 31056421]; SARAF (BioGRID) [PMID 18502753]; SCFD1 (BioGRID) [PMID 31056421]; SCN4A (BioGRID) [PMID 33961781]; SEC23IP (BioGRID) [PMID 32614325]; SEC24B (BioGRID) [PMID 31056421]; SEC61A1 (BioGRID) [PMID 29743537]; SEC63 (BioGRID) [PMID 31056421]; SEL1L (IntAct/BioGRID) [PMID 16186509, 18264092, 18502753, 18711132, 21454652, 21903092 and 12 more]; SEL1L3 (IntAct) [PMID 22119785]; SELENOS (BioGRID) [PMID 16289116, 17872946]; SERINC5 (BioGRID) [PMID 35474067]; SERPINA1 (BioGRID) [PMID 28121484, 29743537]; SGK1 (BioGRID) [PMID 20947508]; SHH (BioGRID) [PMID 21357747]; SIDT2 (BioGRID) [PMID 33961781]; SIRT1 (BioGRID) [PMID 32361710]; SIRT2 (BioGRID) [PMID 31932479, 35488871].
SYVN1 interacts with SLC22A15 (BioGRID) [PMID 33961781]; SLC22A9 (BioGRID) [PMID 33961781]; SLC24A3 (BioGRID) [PMID 33961781]; SLC24A5 (IntAct/BioGRID) [PMID 28514442]; SLC25A13 (BioGRID) [PMID 31056421]; SLC27A3 (BioGRID) [PMID 32614325]; SLC2A1 (BioGRID) [PMID 33725499]; SLC30A6 (BioGRID) [PMID 32614325]; SLC33A1 (BioGRID) [PMID 31056421]; SLC39A14 (BioGRID) [PMID 32614325]; SLC6A4 (BioGRID) [PMID 33243462]; SLMAP (BioGRID) [PMID 32614325]; SMAP2 (BioGRID) [PMID 31056421]; SOAT1 (BioGRID) [PMID 31056421]; SPCS1 (BioGRID) [PMID 31056421]; SPCS2 (BioGRID) [PMID 32614325]; SPDL1 (BioGRID) [PMID 32888949]; SPRING1 (BioGRID) [PMID 33961781]; SRPRA (BioGRID) [PMID 31056421]; SRPRB (BioGRID) [PMID 31056421]; STIM1 (BioGRID) [PMID 31056421]; STIM2 (BioGRID) [PMID 31056421]; STX5 (BioGRID) [PMID 31056421]; STXBP5L (BioGRID) [PMID 25002582]; SURF4 (BioGRID) [PMID 31056421].
SYVN1 interacts with SVIP (BioGRID) [PMID 17872946]; SYAP1 (BioGRID) [PMID 31056421]; TACC1 (BioGRID) [PMID 31056421]; TEX264 (BioGRID) [PMID 31056421]; TIMM44 (BioGRID) [PMID 31056421]; TLCD3A (BioGRID) [PMID 33961781]; TM9SF3 (BioGRID) [PMID 31056421]; TMEM109 (BioGRID) [PMID 31056421]; TMEM129 (BioGRID) [PMID 24807418]; TMEM33 (BioGRID) [PMID 31056421]; TMEM43 (BioGRID) [PMID 31056421]; TMEM9 (BioGRID) [PMID 32614325, 33961781]; TMEM9B (BioGRID) [PMID 33961781]; TMUB1 (IntAct/BioGRID) [PMID 21343306]; TMX1 (BioGRID) [PMID 31056421]; TMX4 (BioGRID) [PMID 31056421]; TOP3B (BioGRID) [PMID 35748872]; TOR1AIP1 (BioGRID) [PMID 31056421]; TOR1AIP2 (BioGRID) [PMID 31056421]; TP53 (IntAct/BioGRID/HPRD) [PMID 17170702, 21903092, 26254280]; TRA (BioGRID) [PMID 18314878]; TRIM13 (BioGRID) [PMID 31056421]; TRIM67 (BioGRID) [PMID 36215168]; TTR (BioGRID) [PMID 29743537]; TYR (BioGRID) [PMID 21199683].
SYVN1 interacts with UBA52 (DIP) [PMID 26551274]; UBAC2 (BioGRID) [PMID 26424800]; UBB (DIP) [PMID 26551274]; UBC (DIP) [PMID 26551274]; UBE2D2 (BioGRID) [PMID 11724934, 14593114, 21987572, 23695783, 32916628, 36074076]; UBE2D3 (BioGRID) [PMID 12646171, 20237263, 23695783]; UBE2G1 (BioGRID) [PMID 14593114]; UBE2G2 (BioGRID) [PMID 11724934, 19103148]; UBE2J1 (IntAct/BioGRID) [PMID 19690564, 22119785, 28827405, 31056421, 32614325]; UBE2U (IntAct/BioGRID) [PMID 19690564]; UBE2Z (IntAct/BioGRID) [PMID 19690564]; UBXN4 (BioGRID) [PMID 31056421]; UBXN6 (IntAct/HPRD) [PMID 18656546]; UBXN8 (BioGRID) [PMID 21949850]; UFL1 (BioGRID) [PMID 31056421]; UNC50 (BioGRID) [PMID 33961781]; USP15 (IntAct/BioGRID) [PMID 31477895]; USP19 (BioGRID) [PMID 24356957, 27827840]; USP7 (IntAct/BioGRID/HPRD) [PMID 16713569]; VAPB (BioGRID) [PMID 31056421]; VCP (IntAct/BioGRID/HPRD) [PMID 16186510, 16289116, 16822850, 17872946, 18656546, 20414249 and 4 more]; VEZT (BioGRID) [PMID 31056421]; VIM (BioGRID) [PMID 32888949, 33530981]; WBP1 (IntAct/BioGRID) [PMID 26186194, 28514442, 33961781]; WDR1 (IntAct/BioGRID) [PMID 31477895].
SYVN1 interacts with WDR20 (BioGRID) [PMID 29655804]; WFS1 (BioGRID) [PMID 20160352]; XPO1 (BioGRID) [PMID 32738194]; YARS2 (BioGRID) [PMID 31056421]; YIPF3 (IntAct/BioGRID) [PMID 28514442, 33961781]; YOD1 (BioGRID) [PMID 24068323]; ZDHHC12 (BioGRID) [PMID 33961781].
SYVN1 is in a complex with AUP1 (CORUM) [PMID 28411238]; BSG (CORUM) [PMID 28411238]; DERL1 (CORUM) [PMID 16186509, 16186510]; DERL2 (CORUM) [PMID 16186509, 28411238]; ERLEC1 (CORUM) [PMID 28411238]; ERLIN2 (CORUM) [PMID 28411238]; FAF2 (CORUM) [PMID 28411238]; FAM8A1 (CORUM) [PMID 28411238]; GEMIN4 (CORUM) [PMID 16186510]; HSP90B1 (CORUM) [PMID 28411238]; HSPA5 (CORUM) [PMID 28411238]; OS9 (CORUM) [PMID 28411238]; SEL1L (CORUM) [PMID 16186509, 28411238]; SELENOS (CORUM) [PMID 16186509]; UBE2J1 (CORUM) [PMID 28411238]; VCP (CORUM) [PMID 16186509].